Organism: Mus musculus
Source: Gene Ontology annotations
Aspect: biological process
Evidence codes: IEA electronic annotation; IMP mutant phenotype; ISO sequence orthology; ISS sequence or structural similarity

Genes annotated directly (5):
- Cacna1s (calcium channel, voltage-dependent, L type, alpha 1S subunit): acts upstream of or within, IMP PMID:14618389
- Foxl2 (forkhead box L2): involved in, ISS; IEA; ISO
- Myh15 (myosin, heavy chain 15): involved in, IEA
- Myom1 (myomesin 1): involved in, IEA
- Pitx2 (paired-like homeodomain transcription factor 2): acts upstream of or within, IMP (results in development of extrinsic ocular muscle) PMID:16638982; IMP (results in development of embryo) PMID:21035439

GO term: extraocular skeletal muscle development
The process whose specific outcome is the progression of the extraocular skeletal muscle over time, from its formation to the mature structure. The extraocular muscle is derived from cranial mesoderm and controls eye movements. The muscle begins its development with the differentiation of the muscle cells and ends with the mature muscle. An example of this process is found in Mus musculus.
Identifier: GO:0002074
Parent terms: is a skeletal muscle tissue development; is a skeletal muscle organ development; part of camera-type eye development
